Organism: Homo sapiens
Source: Harmonizome dataset DISEASES Text-mining Gene-Disease Association Evidence Scores
Set type: disease
Association: gene-disease associations from automated text-mining of biomedical literature
Measurement: association by text-mining

Genes (827):
SOD2, TARDBP, SMN2, SMN1, C9orf72, FUS, SOD1, ALS2, SLC1A2, AR, UBQLN2, DCTN1, VCP, GRN, OPTN, ATXN2, CNTF, NAIP, GDNF, ANG, IGHMBP2, NEFH, CHMP2B, HNRNPA1, MAPT,
BDNF, CHAT, TAF15, SETX, HSPB8, CDK5, SQSTM1, DPP6, KIFAP3, GPR162, RNF19A, FIG4, UNC13A, RTN4, SLC1A3, CST7, BSCL2, HSPB1, DYNC1H1, TRH, HTT, NEFM, VPS54, GRIA2, ZNF512B,
HNRNPDL, IGF1, NGF, GFAP, HNRNPC, SIGMAR1, HSPA4, PVALB, CALB1, NOP56, CASP3, ELP3, TMEM106B, HEXA, LMNB1, GLG1, DDX20, DNAH14, DNAH12, AIF1, IFT74, SLC52A3, CCS, HSF1, NTF4,
BTBD10, MNX1, ARHGEF28, TNPO1, GRIA1, GRM5, COIL, DNAJB1, HNRNPA2B1, CST3, DNAH9, DNAJB2, SLC1A6, PFN1, NTF3, HDAC6, DAO, GRIA4, VAPB, PNPLA6, NFE2L2, CHODL, GEMIN4, LIX1, INA,
COL19A1, GRM1, FGGY, CRYAB, VAC14, MGAM, DCTN2, DNAH5, VRK1, PABPC1, RRM2, NGFR, ATF3, ITPR2, MAOB, HMOX1, TAP1, CBS, SERF1A, SERF1B, BICD2, CYFIP2, ALS2CL, MUSK, SRR,
GEMIN5, HEXB, AKT1, ZNF699, CNTFR, GARS1, GPX4, NES, CHCHD4, UBQLN1, REEP1, AGPAT2, GPX5, GPX1, HNRNPR, CAMP, SRSF1, MAG, P2RX7, TRPV4, UBN1, DERL1, EWSR1, VEGFA, PIKFYVE,
C7orf57, MTREX, SYP, DES, ACHE, APOE, HDAC9, DNAAF9, SS18L1, ATXN3, CTF1, PRR32, MYPOP, NIPA1, P4HB, SIRT1, CARD17P, KHDRBS1, HSPA8, TAF9, BBS2, CA13, MSTN, MT3, SLC1A1,
PON1, IDI2, CHGB, CAT, TMOD2, ANKRD1, MOB3B, RMDN3, KEAP1, PNPLA7, SMCR8, NMNAT1, SLC18A3, SPECC1, MAP1B, ELANE, MFN2, GLUL, CAMK1G, STRAP, TNF, SPG11, ISL1, MCHR1, ZNF704,
PPP4R2, FGF1, KCNN3, AFF2, ADARB2, FCER1A, YIF1A, AGTPBP1, PLS3, PTGS2, BAX, GTF2H2, CCL2, CREBBP, TXN, NRAP, SRPX2, MAPK14, MAP2, RBM45, MFN1, FBXO32, CS, STRADB, P2RX4,
SIRT2, GAPDH, RRAD, NOTCH3, TPPP3, SPAST, PPIF, PRKN, TH, ATXN1, PMP22, TPRKB, DCP1B, KIF5B, PPARG, SLC1A4, ST13, CTRL, TIAL1, RAC3, VGF, RESF1, RAC1, FBLL1, NOTCH4,
PON2, CHCHD10, LRRK2, DNAH8, GRIA3, YWHAQ, ZPR1, HFE, FKBP1A, NPS, DECR1, CALB2, KLHDC10, SLC52A1, IGFALS, NUP50, NUP50P1, ADCYAP1, ELAVL1, PLEKHG5, HTRA2, CALM3, PAIP1, CALM2, CD68,
RRM1, CSNK1D, XBP1, GRM2, PSMC1, CALM1, HSP90AA1, IFNK, PICK1, FOLH1, SIRT3, LINC02914, KCNIP1, CREB1, SLC1A7, GRIN2A, RBFOX3, OLIG2, BLCAP, DROSHA, UBL5, GEMIN6, SEMA3A, VDAC1, PNPLA1,
ATP7A, GRM4, PHAX, MYOG, TREM2, TECPR2, TIMM50, UBXN6, ADA, UBE4B, TBC1D1, ALG10, PQBP1, MBP, REEP2, SUN3, NR1H2, ACTB, EPHB3, SNRPB2, TMOD4, FGF2, G3BP1, LAS1L, ADAR,
TUBA1A, SPART, MMP9, MPZ, HNRNPA3, ALAD, EEA1, GNPNAT1, TNPO2, PFN2, GAP43, DBR1, GEMIN8, APP, C1QB, ACTG1, RPL28, HDAC4, PGM3, MYOD1, HSPA12A, OTUB2, ATN1, LANCL1, GAN,
BECN1, GRIK1, PLEK, CRYM, SIRT5, FXN, MDH1, MATR3, BCL2L1, JUN, CTSC, TRAK2, CA3, TSSK6, SNX25, SORT1, NRTN, DNER, TRPM7, TTR, GLRX, EIF2AK3, ALB, NGRN, SHH,
SH2B3, TMBIM4, MARCHF5, WDFY1, SPAG8, INS, TIA1, MYF5, CYC1, DCPS, NALF2, SLC17A7, NEUROG2, UPF1, VPS72, GPHN, NDUFB11, OSBP, NOP58, KIF5A, CD4, ILKAP, NBEAL1, UBE2I, CHRNB4,
PKN3, MYLK2, BCHE, TUBA4A, MARCHF7, SCN7A, SLC32A1, NOTUM, SYT1, AOX1, VPS37A, FBP2, TMF1, PRNP, TP53, TGFB1, TBL1X, MAP4, CHMP3, MARCHF6, SPTBN4, PPIA, AIFM1, RNASE1, AKAP11,
RNASEH2A, PNMA2, ATF6, GNG12, EGR3, DMD, IL6, RAB3GAP1, SCN8A, NEFL, SLC2A11, FTH1, MYBPH, AMPH, EXOSC3, ABLIM1, TF, PRDX3, CP, S100A6, VAPA, DAXX, RBBP9, INHBE, TAC1,
PRMT8, APPL1, TUBBP5, TUBBP1, XIAP, CASP6, KIF20B, CAST, CNR1, MAP6, FAF2, VDAC2, GSTA3, EXOSC8, PRMT1, TBL1Y, PKN1, GSTA2, SCG2, GSTA4, BCL2L11, CHRNA4, XRN1, GSTA1, FST,
MAP3K5, SUSD2, GSR, GZMH, GSK3A, UCP3, EFHC2, FTL, CASP8, GSS, CNTN4, CDH22, VIP, CFAP410, UBA1, SVIL, TTN, SLC33A1, DNM2, CCR2, ESRRB, GLS, ARHGAP22, PTBP3, GNE,
CTSH, KIF17, HSPB3, GRIN1, DCX, HCCS, BAG3, RAB29, DDX47, CTSB, ZKSCAN3, MMD, GCLC, PSMD4, CAPN15, FZD1, GPR50, GJB1, CCNC, FZD2, NPC1, BANF2, GEMIN7, AAAS, LGALS1,
SESN3, ATG14, HSBP1, SIRT4, MN1, HERC3, TUBA1B, GET3, SRSF9, SIRT7, PKN2, ATP6V1B2, CTSS, RGS18, PACSIN1, CA4, SERPINA3, PRND, DDIT3, FNIP2, MCF2, CYP2D7, ATL1, FOLH1B, ITPR1,
INCA1, AQP4, PTPA, RFK, IL1B, GBE1, PITPNM1, MTOR, COX5B, GAD2, CYP2D6, ANKS1B, CHRNA3, HOXC10, CAMK2N2, FNIP1, COA8, CARM1, KARS1, SRSF2, TSPO, CALCA, UBR2, RHOT1, KCNJ10,
SV2C, SLC7A11, PINK1, KIF1B, AKT3, UXT, ACO2, LHX3, REG3G, CD79A, MT1B, MYO9A, SPG7, MAP4K3, SNORA29, ESYT1, GLB1, SDF4, GHRH, TFRC, EDAR, TWNK, MMP2, BICD1, PON3,
SNCG, SIRT6, MB, FGD1, DNTT, RGPD1, TST, SERPINE2, PLIN4, PFKFB1, JAG2, MGLL, TXNL1, MYO6, CHD6, TMOD3, SUMO3, APEX1, MSTO1, CSN1S1, TRA2B, IGFBP4, RAB12, KIFC3, BCL2A1,
OXR1, IGFBP3, SNX10, PLA2G4A, MYL3, LGALS4, SCO2, PVR, ERLIN2, PRKX, AGRN, DDX19B, SUMO2, HMBS, PEX1, GTF2H4, CKMT1A, FKTN, CKMT2, CKMT1B, DDX23, CKB, GJA5, GLE1, SRI,
CKM, MT-ATP8, SPTLC1, NNAT, CRYAA, HINT1, AARS1, LITAF, ALLC, HTN3, SARNP, ROM1, AHI1, CACNB3, TFEB, MLXIP, TTPA, NEXN, COL6A1, SGCD, ACTA1, CUX2, HSPA5, OGT, FLNA,
SGCA, CANX, ARFGEF2, KIFBP, TUBA1C, BSN, RAN, EBF2, GDA, FOXP2, NEU1, ADGRG1, EMX2, SLC5A7, DNAJA1, HMX2, PLS1, GRB2, SCN5A, PRX, LDB3, PLA2G1B, HSH2D, PKLR, MNDA,
YWHAE, RPLP0, MSI1, RING1, ADNP, GRP, PKM, VLDLR, CPN1, DYNLL1, LONP1, BCS1L, NPC2, CLEC3A, PAFAH1B1, FADS1, CLEC2B, CLEC10A, MASP2, UBA52, NRXN2, YIPF1, RELN, PITX1, RNASE2,
TNFRSF11A, CHML, EMX1, HNRNPM, ARHGEF9, U2AF2, SLC6A3, CELF1, SLC23A2, SDHB, GSN, PIDD1, F2R, TRIM63, CDK2AP1, FBL, IGF2BP1, SLC23A1, PAX6, DHRS2, LAX1, ATXN7, CLCN1, PRMT2, PABPN1,
NR3C1, COL18A1, SRSF3, CD63, MYH6, XRCC6, NDP, DOT1L, MBNL1, PTMS, LCAT, MYL12A, HNRNPU, EZR, ERN1, ZFX, SP1, SCN4A, AIRE, USP9X, ZFY, HDAC5, DBN1, COMT, GBA1,
HSD17B1P1, SYPL1, RTN4R, COX4I1, ASAH1, BCAT2, POLDIP3, TTBK1, ETF1, CDK2, RIPK1, FOXO3, GSTO1, PSMC4, UBE2E3, KPNB1, KCNK4, NPLOC4, SLC11A2, MAP1LC3B, IDI1, GLS2, ATG12, CGB7, GRIN3B,
CGB5, BAG1, ITGAM, SERPINI1, TLR2, NFIL3, DICER1, OPA1, NTNG1, HCAR2, CYP1A2, CLIP1, TBC1D24, MT4, AP1M2, S100B, SCN3B, NONO, ATE1, CHRNA2, B3GAT1, NR0B1, ENO1, CDK1, RSPO2,
AGO2, HACE1

Gene set: motor neuron disease
A neurodegenerative disease that is located_in the motor neurones. (Human Disease Ontology, DOID_231)
